Organism: Mus musculus (genes given as human orthologs)
Source: Harmonizome dataset MPO Gene-Phenotype Associations
Set type: phenotype
Association: gene-phenotype associations from phenotyping studies of knockout mice
Measurement: association by various assays depending on phenotype

Genes (17):
- MFSD2A (MFSD2 lysolipid transporter A, lysophospholipid)
- PLIN5 (perilipin 5)
- TBC1D1 (TBC1 domain family member 1)
- ACADS (acyl-CoA dehydrogenase short chain)
- C5AR2 (complement C5a receptor 2)
- HADH (hydroxyacyl-CoA dehydrogenase)
- ACOT11 (acyl-CoA thioesterase 11)
- ACACB (acetyl-CoA carboxylase beta)
- NR1I3 (nuclear receptor subfamily 1 group I member 3)
- CEACAM1 (CEA cell adhesion molecule 1)
- OMA1 (OMA1 zinc metallopeptidase)
- LCLAT1 (lysocardiolipin acyltransferase 1)
- CERS6 (ceramide synthase 6)
- PPARA (peroxisome proliferator activated receptor alpha)
- RGS16 (regulator of G protein signaling 16)
- AKT1 (AKT serine/threonine kinase 1)
- PANK1 (pantothenate kinase 1)

Gene set: abnormal lipid oxidation
anomaly in the process of removal of one or more electrons from a lipid, with or without the concomitant removal of a proton or protons, by reaction with an electron-accepting substance, by addition of oxygen or by removal of hydrogen (Mammalian Phenotype Ontology, MP_0010951)
Link: http://www.informatics.jax.org/searches/Phat.cgi?id=MP:0010951
